Organism: Homo sapiens
Source: Harmonizome dataset dbGAP Gene-Trait Associations
Set type: trait
Association: gene-trait associations curated from genetic association studies
Measurement: genetic association by data aggregation from genome-wide association and other genetic association studies

Genes (22):
HECTD4, GGT1, LRRC75B, HNF1A, EXOC3L4, ZNF827, RORA, MICAL3, OASL, GCKR, MYO1B, SLC2A2, ITGA1, DLG5, FUT2, ATP8B1, EFHD1, CD276, MLIP, MLXIPL, DRAM2, CEPT1

Gene list: gamma-Glutamyltransferase
disease cluster belonging to disease group metabolic (Genetic Association Database)
